Driver genes in NETNOS
Homo sapiens, IntOGen compendium of mutational cancer drivers

Parent terms: is a Cancer driver genes, all tumour types

Drivers (9):
- FBXW7 (F-box and WD repeat domain containing 7): loss of function, (9% of 23 samples, HARTWIG_WGS_NETNOS_2023)
- KMT2D (lysine methyltransferase 2D): loss of function, (22% of 23 samples, HARTWIG_WGS_NETNOS_2023)
- CREBBP (CREB binding lysine acetyltransferase): loss of function, (13% of 23 samples, HARTWIG_WGS_NETNOS_2023)
- APC (APC regulator of Wnt signaling pathway): loss of function, (13% of 23 samples, HARTWIG_WGS_NETNOS_2023)
- TP53 (tumor protein p53): loss of function, (39% of 23 samples, HARTWIG_WGS_NETNOS_2023)
- LRP1B (LDL receptor related protein 1B): activating, (9% of 23 samples, HARTWIG_WGS_NETNOS_2023)
- PDGFRB (platelet derived growth factor receptor beta): activating, (9% of 23 samples, HARTWIG_WGS_NETNOS_2023)
- FAT3 (FAT atypical cadherin 3): activating, (9% of 23 samples, HARTWIG_WGS_NETNOS_2023)
- FAT4 (FAT atypical cadherin 4): activating, (22% of 23 samples, HARTWIG_WGS_NETNOS_2023)
